Kinase: PRKCH (protein kinase C eta)
Organism: Homo sapiens
Source: KEA3, PhosphoSitePlus 2021 library
Content: substrates from PhosphoSitePlus

Substrates (8):
- GSK3B (glycogen synthase kinase 3 beta)
- GSK3A (glycogen synthase kinase 3 alpha)
- PRKD2 (protein kinase D2)
- PTPN11 (protein tyrosine phosphatase non-receptor type 11)
- PRKCH (protein kinase C eta)
- ITGB2 (integrin subunit beta 2)
- GSTP1 (glutathione S-transferase pi 1)
- PRKD1 (protein kinase D1)
